Organism: Homo sapiens
Source: Harmonizome dataset NURSA Protein Complexes
Set type: protein complex
Association: protein-protein complex associations by identification of protein in complex recovered using IP-MS
Measurement: protein complex by immuno-precipitation followed by mass spectrometry

Genes (232):
RRP1B, PPP1R10, HSF1, PNO1, EFTUD2, RFC5, RAVER1, LMO7, CCT6A, HNRNPA2B1, NIPBL, FUS, TUBA3E, RNF169, FUBP3, SF3B3, EEF1A2, U2SURP, SMYD1, POLDIP3, CLCA4, RFC1, PPP1CB, TOP2A, RFC4,
CCAR2, PUM1, DDX52, SRP72, XRN2, RPL10, NFATC2IP, PICALM, DDX5, HDAC3, DHX15, KIF2C, RPS3, HDLBP, RPLP0, NUP98, PARP1, RANGAP1, HNRNPM, TUBAL3, AP2B1, TTK, RPL13, HNRNPH2, CLASP2,
DNM2, DDX21, CALML5, SEPTIN7, GTF2I, ACTN4, RFC2, U2AF2, TAF15, CAPZA1, FNBP4, CCT2, WEE1, MATR3, PSME3, ACTL6A, EIF4A3, PCBP2, SP1, CLTC, TUBA1B, HSP90AA1, SEPTIN9, GTF3C3, MAD1L1,
KIF23, NOLC1, RIF1, H1-1, DDX3Y, ALYREF, GAPDH, SF3B2, CTNND1, GTPBP1, TMPO, RBM15, LMNA, ILF2, SMARCC2, XPO1, HSPA5, DDX31, RPS4X, SNRPA, EPRS1, RFX5, NSD3, RIN1, CLASP1,
NUP153, NPM1, B3GLCT, SAFB2, DIAPH3, H1-3, NEFM, WDR82, RPL18, INTS2, RBM25, NSF, CNOT3, YEATS2, ACTB, HSP90AB1, NONO, RBM39, HLTF, RXRB, DDX3X, PUF60, HDAC1, HNRNPU, SLTM,
DSG1, KIF22, SMC3, LAS1L, DDX50, KLF5, SEPTIN2, PTBP1, PDXDC1, PLOD1, RPL11, PKP3, SCAF4, ELAVL1, RAD50, TRIP13, ABCF1, PRDX1, PPP1CC, RPS8, RXRG, WTAP, WDR5, HSPB1, MTA2,
PAXIP1, PRPF40A, RPL7A, HSPA1B, COPZ1, CNOT11, U2AF1, RACGAP1, UBAP2L, TOP2B, PATL1, CHERP, DHX9, NDRG1, SV2A, TUBB4B, MSH6, MAP2K7, GEMIN5, SYMPK, FIP1L1, DDB1, RPS2, GTF2IRD1, MAGED2,
RBM10, HSPA8, MTA1, RPS6, KPNB1, GIGYF2, RPS27A, MLXIP, AIP, VIM, HNRNPC, PARP9, CNOT7, GTF3C2, HSPA1L, UBA1, HCFC1, TUBB, RFC3, RPL8, RBMXL1, ARHGEF2, SF3A1, DDX46, WRNIP1,
SYDE1, MLLT1, TARDBP, BRD2, C4B, EEF1A1, SCAF8, TRIM28, PCBP1, HNRNPA1, HNRNPF, TSR1, KIFC1, RBM15B, SF3B1, RUVBL2, CCT5, DDX17, YWHAZ, KHDRBS1, CNOT10, ANLN, NUP107, SFPQ, HNRNPK,
RUVBL1, PHF8, PMS2, TPX2, ACTC1, UBA5, ELOC

Set: BL1352 (FUS)
